Organism: Homo sapiens
Source: miEAA, miRPathDB GO Biological process mature

microRNAs (5):
hsa-miR-221-3p, hsa-miR-199a-5p, hsa-miR-138-5p, hsa-let-7c-3p, hsa-miR-493-3p

microRNA set: positive regulation of JUN kinase activity
